microRNA set: cardiac myofibril assembly (GO:0055003)
Species: Homo sapiens
Database: miEAA, GO Annotations indirect mature

microRNAs (258):
hsa-let-7b-5p, hsa-let-7c-3p, hsa-miR-1-3p, hsa-miR-103a-2-5p, hsa-miR-105-5p, hsa-miR-106a-5p, hsa-miR-106b-5p, hsa-miR-122b-5p, hsa-miR-1233-5p, hsa-miR-1236-5p, hsa-miR-1273h-5p, hsa-miR-129-5p, hsa-miR-1303, hsa-miR-1304-3p, hsa-miR-130a-3p, hsa-miR-130b-3p, hsa-miR-139-3p, hsa-miR-139-5p, hsa-miR-140-5p, hsa-miR-142-3p, hsa-miR-142-5p, hsa-miR-143-3p, hsa-miR-144-3p, hsa-miR-146b-5p, hsa-miR-147a,
hsa-miR-149-3p, hsa-miR-149-5p, hsa-miR-150-5p, hsa-miR-17-5p, hsa-miR-181a-5p, hsa-miR-1827, hsa-miR-186-3p, hsa-miR-190a-3p, hsa-miR-1910-3p, hsa-miR-196a-3p, hsa-miR-197-5p, hsa-miR-20a-5p, hsa-miR-20b-5p, hsa-miR-2116-3p, hsa-miR-212-5p, hsa-miR-218-5p, hsa-miR-221-5p, hsa-miR-223-5p, hsa-miR-224-5p, hsa-miR-2276-3p, hsa-miR-24-3p, hsa-miR-25-3p, hsa-miR-26a-5p, hsa-miR-26b-5p, hsa-miR-298,
hsa-miR-299-5p, hsa-miR-29a-3p, hsa-miR-29b-1-5p, hsa-miR-29b-3p, hsa-miR-29c-3p, hsa-miR-302a-3p, hsa-miR-302b-3p, hsa-miR-302c-3p, hsa-miR-302d-3p, hsa-miR-302e, hsa-miR-30a-5p, hsa-miR-30b-3p, hsa-miR-30b-5p, hsa-miR-30c-5p, hsa-miR-30d-5p, hsa-miR-30e-5p, hsa-miR-3119, hsa-miR-3126-5p, hsa-miR-3128, hsa-miR-3132, hsa-miR-3145-5p, hsa-miR-3153, hsa-miR-3174, hsa-miR-3188, hsa-miR-32-5p,
hsa-miR-3202, hsa-miR-329-3p, hsa-miR-340-5p, hsa-miR-34a-5p, hsa-miR-34c-5p, hsa-miR-3612, hsa-miR-3616-5p, hsa-miR-362-3p, hsa-miR-363-3p, hsa-miR-3650, hsa-miR-3663-5p, hsa-miR-367-3p, hsa-miR-3672, hsa-miR-3679-3p, hsa-miR-3689a-3p, hsa-miR-3689b-3p, hsa-miR-3689c, hsa-miR-3689d, hsa-miR-369-3p, hsa-miR-372-3p, hsa-miR-373-3p, hsa-miR-377-5p, hsa-miR-378a-5p, hsa-miR-3927-3p, hsa-miR-3942-5p,
hsa-miR-4252, hsa-miR-4255, hsa-miR-4257, hsa-miR-4422, hsa-miR-4432, hsa-miR-4510, hsa-miR-4527, hsa-miR-4533, hsa-miR-455-3p, hsa-miR-4650-3p, hsa-miR-4659a-3p, hsa-miR-4659b-3p, hsa-miR-4668-5p, hsa-miR-4684-3p, hsa-miR-4695-3p, hsa-miR-4703-5p, hsa-miR-4705, hsa-miR-4713-5p, hsa-miR-4719, hsa-miR-4728-5p, hsa-miR-4731-5p, hsa-miR-4747-5p, hsa-miR-4757-5p, hsa-miR-4765, hsa-miR-4772-3p,
hsa-miR-4793-3p, hsa-miR-4793-5p, hsa-miR-4795-5p, hsa-miR-4797-5p, hsa-miR-483-5p, hsa-miR-495-3p, hsa-miR-5003-3p, hsa-miR-500b-3p, hsa-miR-5010-3p, hsa-miR-5011-5p, hsa-miR-508-5p, hsa-miR-5087, hsa-miR-5089-5p, hsa-miR-512-3p, hsa-miR-5196-3p, hsa-miR-5196-5p, hsa-miR-519d-3p, hsa-miR-520a-3p, hsa-miR-520b-3p, hsa-miR-520c-3p, hsa-miR-520d-3p, hsa-miR-520e-3p, hsa-miR-520g-3p, hsa-miR-520h, hsa-miR-526b-3p,
hsa-miR-532-3p, hsa-miR-544a, hsa-miR-548ae-3p, hsa-miR-548ah-3p, hsa-miR-548aj-3p, hsa-miR-548am-3p, hsa-miR-548aq-3p, hsa-miR-548g-3p, hsa-miR-548j-3p, hsa-miR-548x-3p, hsa-miR-5580-3p, hsa-miR-5582-3p, hsa-miR-5586-3p, hsa-miR-5589-5p, hsa-miR-5590-3p, hsa-miR-5683, hsa-miR-5688, hsa-miR-569, hsa-miR-5695, hsa-miR-573, hsa-miR-574-5p, hsa-miR-576-3p, hsa-miR-580-5p, hsa-miR-6077, hsa-miR-6079,
hsa-miR-6086, hsa-miR-6127, hsa-miR-6129, hsa-miR-6130, hsa-miR-6133, hsa-miR-619-5p, hsa-miR-628-5p, hsa-miR-630, hsa-miR-6499-3p, hsa-miR-650, hsa-miR-6503-5p, hsa-miR-6504-3p, hsa-miR-6506-5p, hsa-miR-6511a-5p, hsa-miR-6512-3p, hsa-miR-6516-5p, hsa-miR-653-5p, hsa-miR-660-3p, hsa-miR-6720-5p, hsa-miR-6733-5p, hsa-miR-6736-3p, hsa-miR-6739-5p, hsa-miR-6744-3p, hsa-miR-6746-5p, hsa-miR-6747-3p,
hsa-miR-6752-3p, hsa-miR-6753-3p, hsa-miR-6755-5p, hsa-miR-6778-3p, hsa-miR-6778-5p, hsa-miR-6779-5p, hsa-miR-6780a-5p, hsa-miR-6785-5p, hsa-miR-6787-3p, hsa-miR-6791-3p, hsa-miR-6793-3p, hsa-miR-6799-5p, hsa-miR-6801-3p, hsa-miR-6804-5p, hsa-miR-6807-5p, hsa-miR-6810-3p, hsa-miR-6813-3p, hsa-miR-6818-5p, hsa-miR-6829-3p, hsa-miR-6831-5p, hsa-miR-6834-5p, hsa-miR-6835-3p, hsa-miR-6836-3p, hsa-miR-6838-3p, hsa-miR-6849-3p,
hsa-miR-6864-3p, hsa-miR-6867-5p, hsa-miR-6875-3p, hsa-miR-6875-5p, hsa-miR-6878-3p, hsa-miR-6883-5p, hsa-miR-6885-3p, hsa-miR-6890-3p, hsa-miR-6892-3p, hsa-miR-7-1-3p, hsa-miR-7-2-3p, hsa-miR-7-5p, hsa-miR-7106-5p, hsa-miR-7107-3p, hsa-miR-759, hsa-miR-766-3p, hsa-miR-767-5p, hsa-miR-7703, hsa-miR-7853-5p, hsa-miR-8068, hsa-miR-8073, hsa-miR-8075, hsa-miR-8485, hsa-miR-873-3p, hsa-miR-876-3p,
hsa-miR-9-5p, hsa-miR-92a-3p, hsa-miR-92b-3p, hsa-miR-93-5p, hsa-miR-95-5p, hsa-miR-9500, hsa-miR-98-5p, hsa-miR-99a-5p
